Other specified congenital malformation syndromes, not elsewhere classified in ICD10CM
Homo sapiens, DisGeNET, all sources

UMLS: C0869083
Class: Disease or Syndrome

Score 0.1 to 0.3 (14):
- BBS1 (Bardet-Biedl syndrome 1)
- BBS2 (Bardet-Biedl syndrome 2)
- BBS4 (Bardet-Biedl syndrome 4)
- BRAF (B-Raf proto-oncogene, serine/threonine kinase)
- MAP2K1 (mitogen-activated protein kinase kinase 1)
- MKKS (MKKS centrosomal shuttling protein)
- KDM5C (lysine demethylase 5C)
- CILK1 (ciliogenesis associated kinase 1)
- ZDHHC9 (zDHHC palmitoyltransferase 9)
- LZTFL1 (leucine zipper transcription factor like 1)
- SALL4 (spalt like transcription factor 4)
- BBS10 (Bardet-Biedl syndrome 10)
- BBIP1 (BBSome interacting protein 1)
- TTC8 (tetratricopeptide repeat domain 8)
